# PID_NEPHRIN_NEPH1_PATHWAY

Organism: Rattus norvegicus
Source: MSigDB C2, Enrichment Map gene sets
Note: members projected from human orthologs

Genes (29):
Akt1 Arrb2 Bad Cd2ap F2rl2 Fyn Grb2 Jun Kirrel1 Map2k4 Mapk10 Mapk8 Mapk9 Nck1 Nck2 Nphs1 Nphs2 Pard6a Pik3cb Pik3cd Pik3r1 Pik3r2 Pik3r3 Plcg1 Prkci
Prkcz Rac1 Tjp1 Trpc6
